Lateral Sclerosis
Homo sapiens, Enrichr library GeDiPNet 2023

Set type: genes associated with a disease
Resource: http://gedipnet.bicnirrh.res.in/

Genes (81):
ABCG1, ADGRD1, ALS2, ANK3, BCL2L1, BSG, C9orf72, CALB2, CAMTA1, CASP1, CD68, CD7, CLU, CLVS1, CNTF, CREBBP, CST3, CTNND2, CTSD, DBX1, DCTN1, ERBB4, ERLIN2, FGF6, FMO1,
FOS, GABRA1, GBX2, GDI1, GFAP, GRIA3, GSX2, HOXD10, HSF1, IDE, INA, INPP4B, ITGA9, JAK3, JUND, KCNMB2, KIF3C, KRT18P55, LAT, LDLR, MASP1, MEG8, METTL21A, MOBP, NEFH,
OLFM4, OPCML, OTOG, PDGFA, PENK, PNPLA6, PON1, PRDX3, PRPH, PSD3, RXRA, SARM1, SELPLG, SHC1, SIX2, SLC25A12, SLC9A9, SNAI1, SOD1, SPG7, SS18L1, TIAM1, TLE3, TMSB4X, TNF,
UBQLN4, UNC13A, VIM, WNT7A, XIAP, ZFYVE26
